# positive regulation of leukocyte adhesion to vascular endothelial cell (GO:1904996)

Organism: Mus musculus
Source: miEAA, GO Annotations indirect mature

microRNAs (60):
mmu-miR-7b-5p mmu-miR-155-5p mmu-miR-125b-5p mmu-miR-31-5p mmu-miR-329-3p mmu-miR-291b-3p mmu-miR-148b-3p mmu-let-7i-5p mmu-miR-30e-5p mmu-miR-466g mmu-miR-717 mmu-miR-146a-5p mmu-miR-324-3p mmu-miR-3473d mmu-miR-149-5p mmu-miR-3089-5p mmu-miR-19a-3p mmu-miR-410-5p mmu-miR-450b-5p mmu-miR-466i-3p mmu-miR-1195 mmu-miR-362-3p mmu-miR-342-3p mmu-miR-466k mmu-miR-125a-5p
mmu-miR-296-3p mmu-miR-124-3p mmu-miR-509-5p mmu-miR-144-3p mmu-miR-185-5p mmu-miR-129-5p mmu-miR-3473a mmu-miR-206-3p mmu-miR-344f-5p mmu-miR-223-3p mmu-miR-466d-5p mmu-miR-351-5p mmu-miR-133a-3p mmu-miR-326-3p mmu-miR-142a-3p mmu-miR-9-5p mmu-miR-1a-3p mmu-miR-146a-3p mmu-miR-674-5p mmu-miR-544-5p mmu-miR-98-5p mmu-miR-298-5p mmu-miR-466a-3p mmu-miR-222-3p mmu-miR-466l-5p
mmu-miR-3097-3p mmu-miR-882 mmu-miR-181a-5p mmu-miR-181b-5p mmu-miR-1960 mmu-miR-152-3p mmu-miR-24-3p mmu-miR-541-5p mmu-miR-466i-5p mmu-miR-148a-3p
